# Epiphyseal dysplasia

Organism: Homo sapiens
Source: DisGeNET, all sources
Class: Congenital Abnormality

Score 0.1 to 0.3 (25):
- ARSB (arylsulfatase B)
- CDKN1C (cyclin dependent kinase inhibitor 1C)
- COL2A1 (collagen type II alpha 1 chain)
- COL9A1 (collagen type IX alpha 1 chain)
- COL9A2 (collagen type IX alpha 2 chain)
- COL9A3 (collagen type IX alpha 3 chain)
- COL11A1 (collagen type XI alpha 1 chain)
- COL11A2 (collagen type XI alpha 2 chain)
- COMP (cartilage oligomeric matrix protein)
- SLC26A2 (solute carrier family 26 member 2)
- EXTL3 (exostosin like glycosyltransferase 3)
- FLNB (filamin B)
- HSPA9 (heat shock protein family A (Hsp70) member 9)
- LTBP3 (latent transforming growth factor beta binding protein 3)
- MATN3 (matrilin 3)
- NPR2 (natriuretic peptide receptor 2)
- PTH1R (parathyroid hormone 1 receptor)
- EIF2AK3 (eukaryotic translation initiation factor 2 alpha kinase 3)
- TMEM165 (transmembrane protein 165)
- TRPV4 (transient receptor potential cation channel subfamily V member 4)
- XYLT1 (xylosyltransferase 1)
- LOXL3 (lysyl oxidase like 3)
- CANT1 (calcium activated nucleotidase 1)
- B3GALT6 (beta-1,3-galactosyltransferase 6)
- RNU4ATAC (RNA, U4atac small nuclear)

Score below 0.1, mostly text-mined (2):
DDR2, NLRP3

UMLS: C0392476
